# mitochondrial DNA depletion syndrome 12b

Organism: Caenorhabditis elegans
Source: Alliance of Genome Resources disease annotations
Evidence codes: IEA electronic annotation

A mitochondrial DNA depletion syndrome that is characterized by childhood onset of slowly progressive hypertrophic cardiomyopathy and generalized skeletal myopathy resulting in exercise intolerance, muscle weakness, and atrophy, and has material basis in autosomal recessive inheritance of homozygous or compound heterozygous mutation in the the solute carrier family 25 member 4 on chromosome 4q35.

Associated genes (6):
- ant-1.1 (ADP/ATP translocase): implicated via orthology, IEA based on PET9 (Sce), SLC25A4 (Hsa)
- ant-1.2 (ADP/ATP translocase): implicated via orthology, IEA based on PET9 (Sce), SLC25A4 (Hsa)
- ant-1.3 (ADP/ATP translocase): implicated via orthology, IEA based on PET9 (Sce), SLC25A4 (Hsa)
- ant-1.4 (ADP/ATP translocase): implicated via orthology, IEA based on PET9 (Sce), SLC25A4 (Hsa)
- C47E12.2 (ADP/ATP translocase): implicated via orthology, IEA based on PET9 (Sce)
- F25B4.7 (ADP/ATP translocase): implicated via orthology, IEA based on PET9 (Sce)

Identifier: DOID:0080335
Synonyms: autosomal recessive mitochondrial DNA depletion syndrome-12B; mitochondrial DNA depletion syndrome 12B (cardiomyopathic type) AR; mitochondrial DNA depletion syndrome 12B (cardiomyopathic type), autosomal recessive; MTDPS12B
Parent terms: is a cardiomyopathy; is a autosomal recessive disease; is a mitochondrial DNA depletion syndrome; is a mitochondrial myopathy
